Organism: Homo sapiens
Source: miEAA, miRTarBase mature

microRNAs (14):
- hsa-miR-455-3p
- hsa-miR-3166
- hsa-miR-16-5p
- hsa-miR-324-3p
- hsa-miR-132-3p
- hsa-miR-92a-3p
- hsa-miR-503-5p
- hsa-miR-1324
- hsa-miR-15b-5p
- hsa-miR-15a-5p
- hsa-miR-1301-3p
- hsa-miR-4524b-3p
- hsa-miR-23a-3p
- hsa-miR-195-5p

microRNA set: RPS5
